ZNF528-AS1
Homo sapiens, Enrichr library lncHUB lncRNA Co-Expression

Set type: genes whose expression correlates most with the named gene across public RNA-seq samples
Resource: https://amp.pharm.mssm.edu/lnchub/

Genes (100):
- ARHGAP33 (Rho GTPase activating protein 33)
- ATAT1 (alpha tubulin acetyltransferase 1)
- BRD3OS (BRD3 opposite strand)
- C19orf18 (chromosome 19 open reading frame 18)
- CADM4 (cell adhesion molecule 4)
- CHST10 (carbohydrate sulfotransferase 10)
- CIRBP (cold inducible RNA binding protein)
- COA5 (cytochrome c oxidase assembly factor 5)
- DPY19L3 (dpy-19 like C-mannosyltransferase 3)
- FSD1 (fibronectin type III and SPRY domain containing 1)
- GPC2 (glypican 2)
- GPR173 (G protein-coupled receptor 173)
- HFM1 (helicase for meiosis 1)
- HNRNPDL (heterogeneous nuclear ribonucleoprotein D like)
- ICA1L (islet cell autoantigen 1 like)
- ING5 (inhibitor of growth family member 5)
- IP6K2 (inositol hexakisphosphate kinase 2)
- LUC7L (LUC7 like)
- MAGED4 (MAGE family member D4)
- MAGED4B (MAGE family member D4B)
- MATCAP1 (microtubule associated tyrosine carboxypeptidase 1)
- NISCH (nischarin)
- NLGN2 (neuroligin 2)
- NOVA1 (NOVA alternative splicing regulator 1)
- PHF21B (PHD finger protein 21B)
- POMT1 (protein O-mannosyltransferase 1)
- POU6F1 (POU class 6 homeobox 1)
- PRKRIP1 (PRKR interacting protein 1)
- PRR3 (proline rich 3)
- PTOV1 (PTOV1 extended AT-hook containing adaptor protein)
- PWWP3A (PWWP domain containing 3A, DNA repair factor)
- RBM6 (RNA binding motif protein 6)
- SAFB2 (scaffold attachment factor B2)
- SGSM2 (small G protein signaling modulator 2)
- SRRM5 (serine/arginine repetitive matrix 5)
- SUGP2 (SURP and G-patch domain containing 2)
- TBKBP1 (TBK1 binding protein 1)
- TIGD7 (tigger transposable element derived 7)
- TLCD5 (TLC domain containing 5)
- TRO (trophinin)
- UPF3A (UPF3A regulator of nonsense mediated mRNA decay)
- VN1R1 (vomeronasal 1 receptor 1)
- WDR6 (WD repeat domain 6)
- YPEL1 (yippee like 1)
- ZFP2 (ZFP2 zinc finger protein)
- ZFP28 (ZFP28 zinc finger protein)
- ZFP82 (ZFP82 zinc finger protein)
- ZIK1 (zinc finger protein interacting with K protein 1)
- ZNF135 (zinc finger protein 135)
- ZNF177 (zinc finger protein 177)
- ZNF211 (zinc finger protein 211)
- ZNF224 (zinc finger protein 224)
- ZNF226 (zinc finger protein 226)
- ZNF229 (zinc finger protein 229)
- ZNF285 (zinc finger protein 285)
- ZNF300 (zinc finger protein 300)
- ZNF302 (zinc finger protein 302)
- ZNF334 (zinc finger protein 334)
- ZNF337 (zinc finger protein 337)
- ZNF404 (zinc finger protein 404)
- ZNF415 (zinc finger protein 415)
- ZNF418 (zinc finger protein 418)
- ZNF419 (zinc finger protein 419)
- ZNF428 (zinc finger protein 428)
- ZNF43 (zinc finger protein 43)
- ZNF470 (zinc finger protein 470)
- ZNF471 (zinc finger protein 471)
- ZNF501 (zinc finger protein 501)
- ZNF502 (zinc finger protein 502)
- ZNF528 (zinc finger protein 528)
- ZNF529 (zinc finger protein 529)
- ZNF549 (zinc finger protein 549)
- ZNF559 (zinc finger protein 559)
- ZNF559-ZNF177 (ZNF559-ZNF177 readthrough)
- ZNF568 (zinc finger protein 568)
- ZNF577 (zinc finger protein 577)
- ZNF582 (zinc finger protein 582)
- ZNF583 (zinc finger protein 583)
- ZNF594 (zinc finger protein 594)
- ZNF605 (zinc finger protein 605)
- ZNF606 (zinc finger protein 606)
- ZNF610 (zinc finger protein 610)
- ZNF625 (zinc finger protein 625)
- ZNF649 (zinc finger protein 649)
- ZNF665 (zinc finger protein 665)
- ZNF667 (zinc finger protein 667)
- ZNF671 (zinc finger protein 671)
- ZNF677 (zinc finger protein 677)
- ZNF682 (zinc finger protein 682)
- ZNF781 (zinc finger protein 781 (pseudogene))
- ZNF793 (zinc finger protein 793)
- ZNF821 (zinc finger protein 821)
- ZNF84 (zinc finger protein 84)
- ZNF85 (zinc finger protein 85)
- ZNF853 (zinc finger protein 853)
- ZNF875 (zinc finger protein 875)
- ZNF880 (zinc finger protein 880)
- ZSCAN1 (zinc finger and SCAN domain containing 1)
- ZSCAN18 (zinc finger and SCAN domain containing 18)
- ZSCAN26 (zinc finger and SCAN domain containing 26)
